Organism: Saccharomyces cerevisiae S288C
Source: Gene Ontology annotations
Aspect: biological process
Evidence codes: IMP mutant phenotype

Genes annotated directly (1):
- SAT4 (serine/threonine protein kinase SAT4): involved in, IMP PMID:25117470

GO term: regulation of iron-sulfur cluster assembly
Any process that modulates the frequency, rate or extent of iron-sulfur cluster assembly.
Identifier: GO:1903329
Parent terms: is a regulation of cellular component biogenesis; is a regulation of cellular component organization
Regulates: regulates iron-sulfur cluster assembly
